# spike precursor right

Organism: Caenorhabditis elegans
Source: Alliance of Genome Resources curated wild-type expression

Used during embryogenesis to make tail spike, then die

Genes expressed here (4):
- eff-1 (Protein kinase domain-containing protein): (Nematoda Life Stage, in situ reporter) PMID:11879640
- H10E21.1 (Transposase): (Nematoda Life Stage, in situ reporter) PMID:11997343
- pal-1 (Homeobox protein pal-1): (Nematoda Life Stage, immunohistochemistry) PMID:11133155
- tlp-1 (Zinc finger protein tlp-1): (Nematoda Life Stage, in situ reporter) PMID:11880358

Identifier: WBbt:0004512
Parent terms: is a syncytium precursor; part of tail spike
